Gene list: lens fiber cell
Species: Danio rerio
Database: FishEnrichr library Phenotype GeneRIF Predicted zscore
Set type: genes predicted for the term from their co-expression with genes already linked to it

Genes (103):
gpc4, rarab, lnx2b, fbl, smyd5, uhrf1, heatr1, nus1, plk1, racgap1, sall4, plxnb2a.1, ctnnb2, rad21a, nanog, jmjd6, med24, hdac1, ncapd2, spns1, akap12b, tbx16, aurka, ryk, vangl2,
nusap1, mylipa, irag2, rbmx, hmmr, rrm2, pou5f3, ddx39ab, ssrp1a, cdc25b, sox19b, slc43a1a, nucleolin, st14a, ctcf, dtl, desi2, rac1a, aurkb, sox11b, pwp2h, ttk, rbpja, etv4, hcfc1a,
cdk2, gdf3, kif11, unga, smo, ctnna1, tjp3, bmb, sae1, ajuba, gspt1l, arf1, akt2, ror2, cdc6, tmprss4a, prmt6, snu13b, metap2b, dvl2, ccnd1, chd7, tdgf1, pak4, flii,
znf574, snai1a, ruvbl1, ezh2, dkc1, cdt1, smarca4a, cnot8, tnpo2a, tbp, smad5, elavl1a, aspm, cdh1, fzd7b, ahctf1, pard6gb, axin1, ncaph, epcam, sass6, cyp11a1.1, dock1, esco2, mtrex,
epb41l5, top2a, fgfr1a
